# Paget disease of bone 2

Organism: Xenopus laevis
Source: Alliance of Genome Resources disease annotations
Evidence codes: IEA electronic annotation

A Paget's disease of bone that has material basis in heterozygous mutation in the TNFRSF11A gene, which encodes RANK, on chromosome 18q21.

Associated genes (2):
- tnfrsf11a.L (tumor necrosis factor receptor superfamily member 11a L homeolog): implicated via orthology, IEA based on TNFRSF11A (Hsa)
- tnfrsf11a.S (tumor necrosis factor receptor superfamily member 11a S homeolog): implicated via orthology, IEA based on TNFRSF11A (Hsa)

Identifier: DOID:0081365
Synonyms: Paget's disease of bone 2; PDB2
Parent terms: is a autosomal dominant disease; is a Paget disease of bone
